PMC10526115__F3
Homo sapiens, Harmonizome dataset PFOCR Pathway Figure Associations 2024

Why Is Iron Deficiency/Anemia Linked to Alzheimer’s Disease and Its Comorbidities, and How Is It Prevented? (Pathway Figure Optical Character Recognition, )

Study: PMC10526115
Link: https://pfocr.wikipathways.org/figures/PMC10526115__F3.html
Set type: pathway
Association: protein-pathway associations extracted from figures in published literature
Measurement: association by literature curation

Genes (13):
NCOA4, AKT2, IL17A, GSK3B, ATF4, AKT1, IRS1, AKT3, ISCU, BDNF, IRS2, NGF, ATF6
